# precursor B cell

Organism: Danio rerio
Source: Alliance of Genome Resources curated wild-type expression
Aspect: zebrafish anatomy

A precursor B cell is a B cell with the phenotype CD10-positive.

Genes expressed here (3):
- csf3a (colony stimulating factor 3 (granulocyte) a): (Adult, RT-PCR) PMID:24128862
- csf3b (colony stimulating factor 3 (granulocyte) b): (Adult, RT-PCR) PMID:24128862
- csf3r (colony stimulating factor 3 receptor): (Adult, RT-PCR) PMID:24128862

Further genes annotated to more specific terms (4):
- baxa (BCL2 associated X, apoptosis regulator a)
- bcl2a (BCL2 apoptosis regulator a)
- bcl2l1 (BCL2 like 1)
- etv6 (ETS variant transcription factor 6)

Identifier: ZFA:0009344
Synonyms: pre-B lymphocyte
Parent terms: is a B cell
Child terms with annotated genes: immature B cell (4)
